Disease: Enterobacteriaceae Infections
Species: Mus musculus
Database: Rat Genome Database disease ontology annotations
Description: Infections with bacteria of the family ENTEROBACTERIACEAE.
Identifier: DOID:9003491
Synonyms: Enterobacteriaceae Infection; Enterobacterial Infection; Enterobacterial Infections
Parent terms: is a Gram-Negative Bacterial Infections
Child terms with annotated genes: salmonellosis (18); shigellosis (5); Escherichia Coli Infections (15); Yersinia Infections (5); Klebsiella Infections (14)
Evidence codes: IEP expression pattern; ISO sequence orthology

Genes annotated directly (2):
- Csf3 (colony stimulating factor 3 (granulocyte)): ISO PMID:9835289
- Fgf7 (fibroblast growth factor 7): IEP PMID:10338516

Further genes annotated to more specific terms (47):
Abcb1a, Adar, Ahr, Aicda, Ank1, Apoe, Ccl4, Ccr5, Cftr, Chit1, Coq7, Cxcl1, Cxcl15, Egf, H2-Aa, H2-Ab1, H2-Eb1, Hamp, Hba-a1, Hba-a2, Ido1, Ifng, Ifngr1, Ifngr2, Il10,
Il12b, Il17a, Il1b, Il23a, Il6, Irak3, Lcn2, Lta, Mavs, Muc2, Ntrk2, Plac8, Rnasel, Slc11a1, Slc6a4, Tlr2, Tlr4, Tlr5, Tlr7, Tlr9, Tnf, Trem1
